Disease: peroxisome biogenesis disorder 2A
Species: Caenorhabditis elegans
Database: Alliance of Genome Resources disease annotations
Description: A Zellweger syndrome that has material basis in homozygous mutation in the PEX5 gene on chromosome 12p13.
Identifier: DOID:0080477
Synonyms: PBD2A; peroxisome biogenesis disorder 2A (Zellweger)
Parent terms: is a peroxisomal biogenesis disorder; is a Zellweger syndrome
Evidence codes: IEA electronic annotation

Associated genes (1):
- prx-5 (TPR_REGION domain-containing protein): implicated via orthology, IEA based on PEX5 (Hsa), Pex5 (Dme)
